Gene set: calcium-mediated signaling (GO:0019722)
Species: Drosophila melanogaster
Database: FlyEnrichr library GO Biological Process 2018
Set type: genes annotated to a Gene Ontology biological process

Genes (36):
Cad99C, Pp2B-14D, trpl, rdgC, TpnC47D, Cam, cac, Ca-beta, SPoCk, Galphao, CG17770, CG30378, TpnC25D, CG31960, Ca-alpha1D, CG13526, Spn, Galphai, TpnC73F, CG31802, CG17272, CanA-14F, zyd, CG5024, Acam,
inaC, TpnC4, TpnC41C, CG11638, Eip63F-1, CanA1, CG17493, CG9406, CG13898, norpA, azot
